Organism: Homo sapiens
Source: Harmonizome dataset CTD Gene-Chemical Interactions
Set type: chemical
Association: gene-chemical associations by manual literature curation
Measurement: association by literature curation

Genes (23):
ACTA2 AKT1 BAX BCL2 BCL2L1 CASP3 CYBB CYCS GPT IL1B IL6 NCF1 NOS2 PDGFB PPARGC1A SIRT1 SOD2 TGFB1 TGFBR1 TGFBR2 TLR4 TNF TP53

Gene list: salvianolic acid B
Link: http://ctdbase.org/detail.go?type=chem&acc=C076944
